Gene set: GOBP_REGULATION_OF_EXTRINSIC_APOPTOTIC_SIGNALING_PATHWAY_IN_ABSENCE_OF_LIGAND
Species: Mus musculus
Database: MSigDB 2026.2.Mm, GO biological process
Description: regulation of extrinsic apoptotic signaling pathway in absence of ligand
Exact source: GO:2001239

Members (46):
Agap2, Fyn, Wwox, Sgk3, Klf4, Hspa1a, Tnf, Il7, Col2a1, Nrg1, Gas1, Nf1, Gata1, Ctnna1, Htra2, Tgfb2, Gfral, Stradb, Map2k5, Ppp2r1b, Inhba, Fgfr1, Tert, Gdnf, Mapk7,
Unc5b, Fgf10, Csf2, Jak3, Bax, Ripk1, Cx3cr1, Ppp1ca, Bcl2, Cx3cl1, Mcl1, Il1b, Srpx, Eya1, Prdx2, Dapk3, Bcl2l10, Ret, Snai2, Ppp2r1a, Hspa1b
